Electromagnetic Radiation
Homo sapiens, Enrichr library PhenGenI Association 2021

Set type: genes mapped to variants associated with a trait
Resource: https://www.ncbi.nlm.nih.gov/gap/phegeni

Genes (143):
ACTL8, ADARB2, AICDA, AIPL1, AOPEP, ASS1P5, ATP10A, BRWD3, BTF3P10, BTF3P14, C10orf90, CCT4P2, CELA2A, CENPF, CETN1, CHMP5, CHRNA1, CLDN1, CLEC4D, CLEC4E, CLMP, CLNS1AP1, CMKLR1, CNNM3, CNTNAP5,
COLEC12, CSMD1, CTBP2P5, DCAF8L1, DLX6-AS1, DNAH5, DOCK1, EEF1GP5, ELAPOR1, ELOCP3, EMILIN2, ERLIN1, FBN2, FICD, FLJ33581, FSHR, GLI2, GLRA3, GPR165P, GSTT2B, GTF3AP4, H2AP, H3P6, HEPH, HIVEP1,
HMGB1P22, HSP90AB7P, HSPA9P1, IGSF21, IMP3, ITGB7, KCND3, KDM3B, KDM4C, KIAA0319, KLHL8, LEFTY1, LINC00618, LINC01248, LINC01249, LINC01550, LOC101927040, LRP1B, LY86-AS1, MAGEB18, MARK2P10, MCPH1, MIF, MINAR1, MIR1302-7,
MIR3150A, MIR4472-1, MIR4493, MIR548P, MIR6134, MIR99AHG, MOB3B, MS4A5, NALF1, NEBL, NFX1, NMNAT1P3, NUMBL, OTOL1, PDE4A, PES1P1, PLEKHF2, POM121L3P, PPIAP24, PSTPIP2, PTCHD1-AS, PTGFRN, PTPRC, PYCR2, RBMS3,
RBPJ, RMDN2, RNA5SP87, ROBO2, RPL23AP54, RPL23P5, RPL26P31, RPL28P3, RPL32P14, RPL36AP21, RPL39P32, RPL7AP40, RPP40P1, RPS2P27, SEMA6D, SERF1AP1, SIGLEC15, SLC27A6, SLC36A4, SLFN14, SMCHD1, SMIM20, SNUPN, SQOR, SYTL5,
TAC1, TANC1, TDRD15, TECRP1, TERF1P3, THUMPD2, TINAG, TMEM178A, TOMM22P6, TPBG, TRC-GCA5-1, TSN, TTC7A, UBE3D, ULBP1, WDR64, WWOX, ZC4H2
